Organism: Homo sapiens
Source: Probes & Drugs

Targets (4):
- BTK (Bruton tyrosine kinase): biochemical pActivity 6.14
- FLT4 (fms related receptor tyrosine kinase 4): inhibitor; biochemical pActivity 6.96
- MELK (maternal embryonic leucine zipper kinase): biochemical pActivity 6.16
- MINK1 (misshapen like kinase 1): biochemical pActivity 6.47

Compound: VEGFR-3-IN-1
